Organism: Danio rerio
Source: Alliance of Genome Resources disease annotations
Evidence codes: IEA electronic annotation

Associated genes (2):
- fyco1b (FYVE and coiled-coil domain autophagy adaptor 1b): implicated via orthology, IEA based on FYCO1 (Hsa)
- fyco1a (FYVE and coiled-coil domain autophagy adaptor 1a): implicated via orthology, IEA based on FYCO1 (Hsa)

Disease: cataract 18
A cataract that has material basis in homozygous mutation in the FYCO1 gene on chromosome 3p21.3.
Identifier: DOID:0110238
Synonyms: autosomal recessive congenital cataract 2; cataract 18 autosomal recessive; CATC2; CTRCT18; FYCO1-RELATED CONDITION
Parent terms: is a autosomal recessive disease; is a cataract
